Organism: Rattus norvegicus
Source: Gene Ontology annotations
Aspect: molecular function
Evidence codes: IEA electronic annotation; ISO sequence orthology; ISS sequence or structural similarity

Genes annotated directly (3):
- Naglu (N-acetyl-alpha-glucosaminidase): enables, IEA; ISO
- Lcn2 (lipocalin 2): enables, ISS; IEA; ISO
- Fth1 (ferritin heavy chain 1): enables, ISO

GO term: iron ion sequestering activity
Binding to an iron ion to prevent it from interacting with other partners or to inhibit its localization to the area of the cell or complex where it is active.
Identifier: GO:0140315
Parent terms: is a metal ion sequestering activity
